Organism: Homo sapiens
Source: CellMarker 2.0
Tissue: Undefined
Condition: normal

Marker genes (7):
- LILRA4 (leukocyte immunoglobulin like receptor A4): review (PMID 33601412)
- TCF4 (transcription factor 4): review (PMID 33250080, 33601412)
- IRF7 (interferon regulatory factor 7): review (PMID 33601412)
- CLEC4C (C-type lectin domain family 4 member C): reported as CD303; review (PMID 33250080, 33601412)
- NRP1 (neuropilin 1): reported as CD304; review (PMID 33250080)
- BCL11A (BCL11 transcription factor A): review (PMID 33250080)
- IL3RA (interleukin 3 receptor subunit alpha): reported as CD123; review (PMID 33250080, 33601412)

Cell type: Plasmacytoid dendritic cell(pDC), Undefined
Cell Ontology: CL:0000784
Papers: Decoding the Heterogeneity of Human Dendritic Cell Subsets. Trends in immunology 2020 (PMID 33250080) | Tumor-infiltrating dendritic cell states are conserved across solid human cancers. The Journal of experimental medicine 2021 (PMID 33601412)
